Organism: Homo sapiens
Source: Harmonizome
Anatomical structure and cell type biomarker annotations from the HuBMAP ASCT+B tables

SYT9 (Brain_CT2_Inh L1-2 VIP WNT4)
ST18 (Brain_CT2_DG 203)
CD27, CD4, CD8A (Spleen_CT1_Non-Cytotoxic CD8+ Memory T Cell)
CRH, RXRG, VIP (Brain_CT2_CGE 295)
ATP1A1, CALB1, CDH1, SALL3, SLC12A3, TRPM6 (Kidney_CT1_Distal Convoluted Tubule Cell)
PTH2R, SCN5A (Brain_CT2_Amex 419)
SDC1 (Large intestine_CT1_plasma cell)
ANPEP, CD44, ENG, MME, THY1 (Placenta_CT1_endometrial stromal cell)
TRPV2 (Peripheral nervous system_CT4_jugular ganglion TRPV2 neuron)
ALKAL2 (Brain_CT2_DLIT 145)
CD19, CR2, MKI67, MS4A1, PAX5 (Small intestine_CT1_B cell)
CLDN5 (Spinal cord_CT1_Endothelial Cell)
COL5A2, SLC30A8 (Brain_CT2_CA13 181)
TTR (Brain_CT2_URL 312)
AKR1C1, KRT13, TP63 (Ureter_CT2_intermediate cell of ureter urothelium)
FBN2 (Brain_CT2_LLC 274)
THBD (Liver_CT1_Conventional DC 1)
BCHE, HGF (Brain_CT2_MGE 255)
CD34, CD8A, PECAM1, THBD, VCAM1 (Spleen_CT1_Splenic endothelial cell)
CCL19, CCL21, IL7, PECAM1 (Lymph node_CT1_T Cell Zone Reticular Cell)
LMNTD1, NPFFR2, PCDH11Y, RXFP1, TLL1, VWC2L (Brain_CT2_EMSN 231)
NR4A2, SEMA3D (Brain_CT2_Exc L5-6 FEZF2 CFTR)
CHGA, GRP, SCG2 (Prostate gland_CT1_neuroendocrine epithelia)
PITX2, SIM1 (Brain_CT2_Splat 413)
CD4, CD8A (Large intestine_CT1_T helper)
CD209 (Palatine tonsil_CT1_dendritic cell)
IGLL5, SDC1 (Small intestine_CT1_plasma)
KIT, THY1 (Liver_CT1_hepatic oval cell)
ANPEP, BATF3, CADM1, CLEC9A, IDO1, XCR1 (Lymph node_CT1_Conventional Dendritic Cell cDC1)
APOE, CD163, CD5L, CD68 (Spleen_CT1_Red Pulp Macrophage)

Collection: HuBMAP ASCT+B Annotations
